Organism: Mus musculus
Source: Gene Ontology annotations
Aspect: molecular function
Evidence codes: IDA direct assay; IMP mutant phenotype

Genes annotated directly (3):
- Mir135a-1 (microRNA 135a-1): enables, IDA PMID:32109384; IMP PMID:32109384
- Mir9-1 (microRNA 9-1): enables, IDA PMID:32109384; IMP PMID:32109384
- Mirlet7g (microRNA let7g): enables, IDA PMID:32109384; IMP PMID:32109384

GO term: mRNA base-pairing post-transcriptional repressor activity
A post-transcriptional repressor activity that acts by base-pairing with an mRNA to prevent gene expression. The binding can result in targeting the mRNA for degradation or interfering with mRNA translation resulting in post-transcriptional gene silencing.
Identifier: GO:1903231
Synonyms: mRNA base-pairing posttranscriptional repressor activity; mRNA binding involved in post-transcriptional gene silencing; mRNA binding involved in quelling
Parent terms: is a sequence-specific mRNA binding
